Organism: Danio rerio
Source: Alliance of Genome Resources disease annotations
Evidence codes: IEA electronic annotation

Associated genes (2):
- gdf6b (growth differentiation factor 6b): implicated via orthology, IEA based on GDF6 (Hsa)
- gdf6a (growth differentiation factor 6a): implicated via orthology, IEA based on GDF6 (Hsa)

Disease: multiple synostoses syndrome 4
A multiple synostoses syndrome that is characterized by fusion of carpal and tarsal bones, as well as conductive hearing loss and that has material basis in heterozygous mutation in the GDF6 gene on chromosome 8q22.
Identifier: DOID:0081320
Synonyms: SYNS4
Parent terms: is a multiple synostoses syndrome
